Gene list: Thrombocytopenia acquired amegakaryocytic
Species: Homo sapiens
Database: Enrichr library Rare Diseases AutoRIF ARCHS4 Predictions
Set type: genes associated with a disease
Resource: https://amp.pharm.mssm.edu/geneshot/

Genes (200):
RAC2, ITGAX, RPS6KA1, ADGRE5, GAK, SLC12A9, RIN3, LCP1, SIPA1, ALOX5, KCNAB2, TMC6, FBRS, STAT5B, UNC13D, CNPY3, TNFRSF1B, LILRB2, SASH3, ATG16L2, ARHGAP4, SPI1, FERMT3, FRAT1, NBEAL2,
ABTB1, LRCH4, RARA, MYO1G, AKNA, GNA15, PIK3CD, APBB1IP, WDR81, PIK3R5, WDTC1, EVI2B, ARRB2, OGFR, THEMIS2, MAP3K3, DENND3, GMIP, IL17RA, DOK3, KLF13, HRH2, LRRC25, SMAP2, CORO1A,
MPEG1, HLA-E, RASAL3, RASGRP4, PPM1F, SIGLEC9, LILRB3, PREX1, PARVG, NCKAP1L, CYTH4, DPEP2, HCLS1, WAS, PLCB2, LILRA2, SELL, STK40, CLASRP, SHKBP1, HCK, ARHGAP9, ICAM3, ITGAM, PTPN6,
ELF4, DEF6, RNF166, SYK, CYTH1, PPP1R9B, IRAK3, C11orf21, P2RX1, DNM2, FGD3, FAM53B, GPSM3, MYO9B, RAB37, CTSS, ABCA7, RELT, TMEM127, CCDC88B, LILRA1, TGFB1, YPEL3, AOAH, NADK,
ADCY7, ARHGEF2, ARAP1, TEP1, HLA-C, ARHGEF6, NLRC5, VASP, AP5B1, MACROH2A1, APOBR, LYN, LAPTM5, LGALS9, ZYX, SIRPB2, DGKZ, C19orf38, MCL1, XPO6, DENND4B, STXBP2, PPP1R18, CFP, NCF1B,
ATP2A3, IKZF1, RGS14, ARHGAP25, RASSF5, TLN1, SH3BP1, R3HDM4, VSIR, ARHGAP27, CYBA, TLR2, NCF4, PRMT2IP, STX11, DOCK2, TMEM63A, FPR1, MGAT1, FMNL1, PLEKHO2, TCIRG1, NOD2, STAT6, LSP1,
PTK2B, ADAM8, ARHGAP30, NRROS, EHBP1L1, UBA7, MYO1F, BTK, RHOG, HLA-A, IL6R, ZDHHC18, ARHGEF1, FGR, TNFRSF14, INPP5D, NFAM1, OSCAR, CSF2RB, MAN2B1, UNC93B1, ARHGAP45, TTC7A, PPP6R1, PRKCD,
PPM1M, DOCK8, TBXAS1, TPP1, WIPF1, USF2, ADGRE2, CTDSP1, GNAI2, CORO7, HLA-B, DENND1C, CSK, EML3, SELPLG, PBX2, TYK2, NCF2, RASGRP2, GRK6, ZNF592, EFHD2, SUN2, GRK2, SBNO2
